immune system process (GO:0002376)
Homo sapiens, miEAA, GO Annotations indirect mature

microRNAs (127):
hsa-miR-106b-5p, hsa-miR-1199-5p, hsa-miR-1225-3p, hsa-miR-1233-3p, hsa-miR-1234-3p, hsa-miR-125a-3p, hsa-miR-125a-5p, hsa-miR-125b-5p, hsa-miR-1276, hsa-miR-1307-3p, hsa-miR-130a-3p, hsa-miR-130b-3p, hsa-miR-1323, hsa-miR-1324, hsa-miR-142-3p, hsa-miR-143-5p, hsa-miR-1468-3p, hsa-miR-146a-5p, hsa-miR-15a-5p, hsa-miR-15b-5p, hsa-miR-16-5p, hsa-miR-181c-3p, hsa-miR-18a-5p, hsa-miR-18b-5p, hsa-miR-193a-3p,
hsa-miR-193b-3p, hsa-miR-195-5p, hsa-miR-19a-3p, hsa-miR-19b-3p, hsa-miR-20a-3p, hsa-miR-20a-5p, hsa-miR-20b-3p, hsa-miR-2113, hsa-miR-2115-3p, hsa-miR-2116-5p, hsa-miR-217-5p, hsa-miR-22-3p, hsa-miR-22-5p, hsa-miR-23a-3p, hsa-miR-26a-5p, hsa-miR-26b-5p, hsa-miR-296-3p, hsa-miR-298, hsa-miR-301a-3p, hsa-miR-301b-3p, hsa-miR-302a-3p, hsa-miR-302b-3p, hsa-miR-302c-3p, hsa-miR-302d-3p, hsa-miR-302e,
hsa-miR-30d-5p, hsa-miR-320c, hsa-miR-331-5p, hsa-miR-335-5p, hsa-miR-3658, hsa-miR-3666, hsa-miR-3686, hsa-miR-372-3p, hsa-miR-373-3p, hsa-miR-378a-5p, hsa-miR-383-5p, hsa-miR-3934-5p, hsa-miR-3943, hsa-miR-4273, hsa-miR-4295, hsa-miR-4313, hsa-miR-4319, hsa-miR-4495, hsa-miR-4503, hsa-miR-454-3p, hsa-miR-4638-5p, hsa-miR-4662a-3p, hsa-miR-4671-3p, hsa-miR-4677-5p, hsa-miR-4678,
hsa-miR-4686, hsa-miR-4735-3p, hsa-miR-4772-5p, hsa-miR-497-3p, hsa-miR-502-5p, hsa-miR-5187-5p, hsa-miR-5191, hsa-miR-519a-3p, hsa-miR-519b-3p, hsa-miR-519c-3p, hsa-miR-520a-3p, hsa-miR-520b-3p, hsa-miR-520c-3p, hsa-miR-520d-3p, hsa-miR-520e-3p, hsa-miR-520f-3p, hsa-miR-548a-3p, hsa-miR-548aj-5p, hsa-miR-548ar-3p, hsa-miR-548av-3p, hsa-miR-548aw, hsa-miR-548az-3p, hsa-miR-548c-3p, hsa-miR-548e-3p, hsa-miR-548f-3p,
hsa-miR-548f-5p, hsa-miR-548g-5p, hsa-miR-548j-3p, hsa-miR-548o-3p, hsa-miR-548x-5p, hsa-miR-5582-3p, hsa-miR-574-3p, hsa-miR-6073, hsa-miR-640, hsa-miR-646, hsa-miR-6499-3p, hsa-miR-6728-5p, hsa-miR-6739-3p, hsa-miR-6751-3p, hsa-miR-6782-5p, hsa-miR-6790-3p, hsa-miR-6792-5p, hsa-miR-6807-3p, hsa-miR-6821-3p, hsa-miR-6847-3p, hsa-miR-6881-5p, hsa-miR-7107-5p, hsa-miR-7156-5p, hsa-miR-762, hsa-miR-764,
hsa-miR-93-5p, hsa-miR-96-5p
